Erectile Abnormalities
Homo sapiens, Harmonizome dataset DisGeNET Gene-Disease Associations

Link: https://www.disgenet.org/browser/0/1/0/C4022003
Set type: disease
Association: gene-disease associations curated from genetic association studies
Measurement: genetic association by data aggregation from genome-wide association and other genetic association studies

Genes (24):
FGF17, IL17RD, NDP, FLRT3, WDR11, FGF8, TACR3, PROKR2, SPRY4, FGFR1, ANOS1, SOX10, DUSP6, CHD7, DCC, KISS1R, AR, PROK2, CCDC141, HS6ST1, NSMF, SEMA3A, HESX1, FEZF1
